# RUNX3 (RUNX family transcription factor 3)

Organism: Homo sapiens
Source: ChEA3, ReMap ChIP-seq library
Content: genes near the strongest ChIP-seq peaks of the factor, merged over experiments

Putative targets (1447):
SLAMF1, TRAJ33, TRAJ34, TRAJ32, TRAJ35, TRAJ36, TRAJ37, TRAJ31, TRAJ38, TRAJ39, TRAJ40, TRAJ41, TRAJ30, TRAJ42, TRAJ43, TRAJ44, TRAJ29, TRAJ45, TRAJ46, TRAJ47, TRAJ28, TRAJ27, TRAJ48, TRAJ26, TRAJ49,
TRAJ25, TRAJ50, TRAJ24, TRAJ23, TRAJ22, TRAJ52, TRAJ21, TRAJ20, TRAJ53, TRAJ19, TRAJ18, TRAJ54, TRAJ17, TRAJ16, TRAJ56, IRF4, RNU6-645P, TRAJ57, TRAJ14, TRAJ13, TRAJ12, TRAJ58, TRAJ11, TRAJ10, TRAJ59,
RNU6-522P, TRAF1, CCR9, TRAJ9, TRAJ61, PHF19, MIR155, TRAJ7, GPR183, BLK, MIR4659A, TRAJ6, LAPTM5, NEAT1, TNFRSF8, TRAJ5, CIITA, NXPE4, MIR612, TRAJ4, BTG2-DT, BTG2, MIR4420, GPR15, DENND2D,
TRAJ3, KLF13, TRAJ2, CHI3L2, FNBP1, TRAJ1, IL21R, RHOH, IL40, PRKCB, RNU6-777P, MIR155HG, MIR623, TMC6, TRDV3, TRAC, TMC8, HLA-DQA1, RNU6-710P, MALAT1, DUSP22, USP3, TNIP1, IKZF1, H3C10,
H2AC13, CD48, H2AC14, H2BC13, H2BC14, MIR7850, LINC02541, COTL1, HLA-DMA, SMAD3, TNFAIP3, BRD2, RNU6-390P, PIK3R5, AGPAT5, RN7SL121P, MCPH1-AS1, RFTN1, TNF, RNU6-487P, GPR55, ADAM19, CD44, SLAMF7, LINC02332,
HLA-DQB1-AS1, TNFRSF13C, LTA, H4C11, TTC39C, CASC19, LTB, RN7SL28P, MIR4505, LINC01353, GPR107, MIR378I, TMSB4X, RNA5SP104, IRF1, H2AC7, H2BC7, PTP4A2, H3C4, LST1, H4C5, CCR6, RN7SL211P, PREX1, H2BC8,
H2AC8, PMAIP1, CCR7, MIR6881, H4C12, PTPN6, INPP4A, FAM167A, MIR4513, SMG9, MKNK2, MIR3142HG, RNA5SP127, LINC02245, SYNGR2, TRDC, RNU7-1, PAG1, GCSAM, PIK3CD-AS1, GPR132, CSK, CLDND1, MIR6774, KCNN4,
C12orf57, FBXW7, MIR4453HG, MIR4453, H3C6, TAGAP, RNU6-451P, REPIN1, ANXA2R, CCDC106, ZC3H12D, BMF-AS1, PIK3CD, H4C4, PTPRJ-AS1, PDE4A, RN7SL328P, VPS37B, MBNL1-AS1, CDC37, ZNF775, CENPM, PIK3R6, MPEG1, MIR3142,
CD79A, H2BC15, NCR3, TTC39C-AS1, PLA1A, PRR7, TRABD2A, H2AC15, PRR7-AS1, ZNF581, TMSB10, TNFRSF13B, ZNF580, LINC02205, PLEKHO1, DNMT1, S1PR2, ARHGEF1, SCIMP, RAC2, ACKR3, RNU6-563P, RN7SL42P, IRF8, ASB2,
CDKN1A, IRF2BP2, MIR4322, BATF, IER5, RNU2-60P, LINC01160, PANDAR, RUNX3, SORL1, HIC1, SUSD6, PLEK, IFNGR1, CCND2, MIR548AC, MATN1, IZUMO4, ZNF608, TLR10, SHISA8, RAPGEF1, MOB3A, FGR, MIR4736,
HLA-DQB1, PCBP1-AS1, B2M, ADPRH, PATL2, CXCR4, CMKLR1, ILDR1, RNU6-497P, MIR5196, LINC02694, MIR6731, RN7SL649P, CCND2-AS1, KLF6, H1-3, DUSP10, IL10, MIR548H2, U2AF2, MIR7846, SIMALR, TNFRSF1B, LINC01816, RFC2,
DEXI, MIR6797, BHLHE40-AS1, MIR200CHG, SNORD49B, PTPN1, SNORD49A, SNHG29, CD22, SNORD65, MGAT1, CLEC16A, RN7SL116P, MIR567, MRPL4, CD80, RCSD1, LINC02397, TRDJ3, ARHGAP26-IT1, TIFA, MIR200C, ALPK1, MIR4708, RNA5SP158,
CXXC5-AS1, ATF5, RNF216-IT1, ACTB, IL2RA, CLECL1, BHLHE40, FFAR2, ANKRD44-IT1, LINC02132, MIR141, UBC, PIK3AP1, MIR21, IL4I1, MIR4750, MIR1181, NCOA3, CXXC5, SIPA1L1, CD74, NUP62, SYK, MIR5188, ZFP36L1,
CD86, LINC00158, CLIP2, CD70, MAP3K8, SNORD17, OTULIN, MEF2D, LZTFL1, MIR548AA2, CCL22, MDS2, TMEM131, JUNB, MIR142, CBX3, MIR5684, ARID1A, RNU6-230P, LINC01686, ORAI2, RGS1, LINC01585, EZR-AS1, H4C6,
SMIM14, HNRNPA2B1, EZR, MIR17HG, CDC42BPG, TRIM69, ID3, AKIRIN2, CYTH1, GNGT2, IL21R-AS1, SLC15A4, ABI3, MIR146A, RN7SL387P, MIR212, PAX5, MIR17, XBP1, MIR18A, USP6NL, HERPUD1, MIR19A, GPR18, INPP5F,
MIR20A, MIR19B1, BMF, ZNF784, FCER2, OAZ1, MIR92A1, RN7SL174P, CAMK4, JSRP1, ARID5B, DAPK1-IT1, MGME1, MIR132, SNX5, LINC02255, MIR548O, CD58, DDIT4-AS1, CAMK1D, TRDJ2, RNU7-11P, RN7SL288P, MTDH, ARHGAP17,
DDIT4, ATP6V1G2, RN7SL491P, FFAR1, H2BC6, LINC00309, TP63, TSPOAP1, IL10RA, KLHL6-AS1, RHOF, MIR4751, NCOA7, TMEM72-AS1, BCL2A1, CFP, TRAF3, MIR4506, RASSF4, PDLIM1, ITPR1, HES7, CD274, LINC01089, ITPR1-DT,
MSC, SMG6-IT1, PRMT2IP, HLA-DRA, ANKRD33B-AS1, SETD1B, LINC02090, JADE2, HSPA1B, DENND3, LINC00847, LINC00844, SNORD12, NAALADL1, RN7SL466P, SNORD12B, SCARNA12, SNORD12C, H4C8, RNU6-450P, ZNFX1, ZFAS1, MBNL1, HCK, LINC02363,
HEIH, MIR4491, MIR3945, CNTNAP1, MAP3K14, NFKBIL1, PIM1, PDCD1LG2, IGLC7, TCTN1, MIR4493, ODF1, PLEKHH3, MALT1, ANKRD33B, LINC01480, RNU6-212P, GSDME, IER3, TRDJ4, B4GALT1-AS1, ATP6V1G2-DDX39B, RNU6-419P, RNA5SP482, LINC01800,
SUPT4H1, BFSP2-AS1, MATN1-AS1, H4C7, AKT1S1, IER3-AS1, LINC02455, H3C11, PNKP, IGLJ7, FLOT1, RNU6-1224P, FAM81A, GDI2, TCF7, HSH2D, LINC01962, MYO1E, INPP5D, ITPKB-IT1, SSTR3, TBC1D17, B4GALT1, H1-5, RN7SL353P,
SNHG32, HLA-DMB, LINC02498, LINC02265, CHIT1, H4C13, TRAPPC5, RARA, SLC12A6, SLC38A2, ENO3, CCR10, ZNF460-AS1, ZNF460, IL19, ACSL1, H2AC16, ALOXE3, PRM1, SNORD48, PCBP1, BTLA, RNU7-79P, MIR3960, PLEKHF2,
SOCS1, CDK9, SOWAHC, SEPTIN10, PFKFB3, SBF2-AS1, RNU6-204P, BID, MBD2, PFN1, MEF2C-AS1, RN7SL756P, RBM38, CCDC97, NINJ2, ELK1, RNU6-927P, SNORA37, MIDEAS, LINC00528, CARINH, RN7SL123P, VOPP1, H2AC4, MAP3K5,
MKLN1, IGLJ6, RMI2, LINC-PINT, MIR4687, DBN1, FPGS, LY86-AS1, SHB, RNU5B-4P, ANKRD44, TUBB, H3C2, TSPOAP1-AS1, RN7SL2, H2BC3, H3C7, LINC02390, SH3KBP1, SLC25A11, LINC02362, SLC25A19, INAVA, ADARB2, STIM1,
RNF167, CDK6, KLHL6, RAB8A, MIR3945HG, RN7SKP78, HSPA1A, EHD1, MIR4526, DNAJC18, SNORA1B, HSPA1L, SP110, SNN, NOD2, H3C3, H2BC9, ALPK2, PRM2, SH2D3C, SNORD52, MIR4530, RAB44, MDC1, AHDC1,
RPS6KB2-AS1, MIR6883, ASXL1, LINC01627, TNP2, LINC01020, NFKBIZ, RNY4P16, HES1, PRM3, TMBIM6, SH2B3, F12, CX3CL1, SELPLG, PTPRCAP, SEMA7A, FYTTD1, ZFP36, FCHSD2, CDC42SE2, SEMA4A, PER1, NBEAL2, DDHD1,
TMEM131L, MAP2K1, LINC01852, TIPIN, FMNL3, IGLJ5, EPS15, H2BC12, LINC00690, RNU6-638P, PHB2, JARID2-AS1, TNFSF9, S1PR1, RPS19, H2AC12, RNU1-88P, MIR3925, MIR3155A, RNA5SP165, CCM2, PDCD4, RNU2-6P, EMG1, CXCR3,
MIR3143, PLEKHG2, TRPV2, MIF4GD, TNFSF4, H4C2, P2RY11, PDCD4-AS1, DUSP12, RNU6-454P, ATP5F1B, ATP8A1, DEPP1, CTSC, CHST11, CORO1B, APBB1IP, SNORD59A, AURKB, DOK1, TAPBP, BTBD2, MAPKAPK2, CDKN1B, SH3BP5,
RGS16, HCG20, GABARAP, MIR4799, MIR4645, SEPTIN6, TSPAN14, ADGRG5, HLA-DRB1, PHF23, PRDX2, ARF6, BBC3, MIR548C, ITPKB-AS1, IER2, CEACAM21, STX10, ZMAT3, PEAK3, CCDC12, H2BC10, AP3M2, DUSP2, DTX4,
ZBTB22, HEXIM1, FFAR3, ZFAND6, RPS6KB2, RNASE11, SNORD105B, RASSF3, LOXL3, BORCS6, HEXB, SIRPG, TIPARP, NEK6, ACTA2, H3C8, MIR7706, BAZ2A, AKAP13, FAS, TRIM7, TIPARP-AS1, PSAP, UBALD2, LINC01152,
AGFG1, NEDD9, DENND4A, TH2LCRR, H4C9, RNA5SP95, ROCR, H3C12, MCEMP1, H2AC17, CCDC6, FGD6, OSBPL3, AGPAT3, ENC1, SNHG15, WDR74, RNU2-2, STK4, STK4-DT, DAD1, H2BC17, UBE2E1-AS1, DRAM1, LAIR1,
IL13, VEZT, RPL13A, GRK6, OR6S1, PHOSPHO1, FAM53B-AS1, DDX39B, GGA3, SNORA9, STK10, ATP6V1E2, VAMP2, JARID2, SNORD32A, SNX20, MRPS7, METTL23, SPAG6, JMJD6, GRAMD1B, FLT3LG, RN7SL541P, DDX39B-AS1, RN7SL798P,
NOP10, UBE2E1, LILRB1-AS1, ANKRD11, SNORD33, JAML, HLA-DOA, SNORD34, RN7SL329P, NUTM1, LINC00324, ICAM1, SNORD105, MFSD11, SNORD35A, RNU6-970P, RHOQ, IGLJ4, HMGN4, PAGR1, SPG7, MIR3714, PRRT2, ARHGAP10, MYL12B,
PAPLN, MIR636, TMEM91, EIF3G, FCRLB, PFN3, CPEB4, RNU7-38P, RNA5SP443, RHOG, DAXX, SKAP1, PPFIBP2, MIR6729, MIR4321, MIR5092, MIR6088, ATN1, FRMD8, PLXNC1, CCL4, ECSCR, GP1BA, MIR192, KCNN3,
EDEM1, H2BC5, GPR25, LYN, SDE2, ZNF516, SNORD22, DVL2, CCDC102A, LRCH3, SCYL1, PIM2, PPAN, TVP23A, SRSF2, RN7SL692P, BCL2, LPAR1, GPR19, PPAN-P2RY11, LCP2, RNU6-1262P, EHD4-AS1, APOBEC3H, CFLAR,
ZNF516-DT, MIR3198-1, ST3GAL1, MIR194-2, H4C1, ELP5, ITGAL, MVP, ZC3H7A, P2RY8, NFKBIA, SNORD30, FSCN1, CREB3L2, MIR3190, RNU6-1183P, ADAM17, RNU6-1149P, ORAI1, SEPTIN2, SNORD84, TGFB1, RNU6-1281P, DGKH, YWHAQ,
MIR619, AKR1D1, LRR1, ARHGEF3-AS1, PPP1CA, MAZ, DIPK1A, RPS29, PEX26, CABP4, RAB8B, NRG2, MIR4647, LRCH1, CCDC9, LINC00385, STK17B, C10orf55, SLC35B2, GPCPD1, GPR152, RNU4-73P, AMH, LINC02446, HDLBP,
CAP1, CD69, DUSP5, H2AC11, MYO1G, PLEC, RN7SL632P, LINC02175, LINC00184, SNORD28, LINC01554, LILRB4, HNRNPC, MYC, TUBA8, VASH2, CTDNEP1, RUBCN, GASAL1, H2BC11, RNU4-38P, ANXA6, CASC11, SNORD27, H3C1,
TRDJ1, TLCD1, SLC7A6, LMAN1L, SIRPG-AS1, CIRBP, SNORD26, INPP5A, LSM2, THEMIS2, SNORD25, H1-2, LY86, RPS11, MIR550A1, MIR223, PDLIM7, SNHG1, CXCR5, PLCG1-AS1, MIR8061, RNU7-45P, MIR33A, TOMM34, SLC3A2,
BCL7A, CDK5R1, MIR4668, RN7SL108P, RNU6-535P, TAPBPL, CD27-AS1, AIF1, PLCG2, GRAP2, H1-4, RNU7-26P, RARRES2, RN7SL254P, PLAU, SLC2A1-DT, UCP2, TK1, BTG1, MIR4425, NEK8, HEXIM2, MYL12A, EFCAB9, ARHGDIB,
PLCG1, AFMID, RN7SL301P, LINC02227, GLDC, SLC2A1, SERPINB9P1, ST8SIA4, TMEM123, NEURL3, ARID5A, MIR4492, NCOA7-AS1, LINC02539, PTPRC, TMEM156, CTSW, GAK, TMEM175, RIPOR2, CMTM7, SNORD35B, LINC01366, EFEMP2, CNR2,
CRTC2, CARNS1, SOX4, RPL36AL, RN7SKP193, MGAT2, HSP90AB1, NCF2, RNU4ATAC15P, LBH, MYL6B, IL4, LINC01619, NIN, PIP4K2A, MAP1LC3B, KSR1, CDCA5, SPEN, LINC00384, TRDD3, CFL1, FAM9C, ZFPL1, UBE2J1,
IL18RAP, IL1A, CETP, SEMA4D, PIH1D1, RNU7-169P, GPR157, CCDC197, ANGPTL6, RGL2, SPIB, SESN3, SV2B, IRF5, ADGRE5, RNY1P10, FERMT3, RN7SL561P, ALDH16A1, GABARAPL2, KLHL5, MIR3150BHG, PRKCD, TMEM107, SNORD4B,
RBM17, APOLD1, TMEM132A, FITM1, NSMCE1, SLC25A45, TCF3, PAQR8, MTERF4, BMP2K, SH2D3A, CD83, TMEM134, ZBTB35, SMAD7, CCL3, SNORD42A, SYN1, MIR3150B, MIR194-2HG, SRGN, LIMD2, PLXNB2, SLC35A2, RANBP9,
LONRF1, ZFP36L2, HNRNPL, LRRK1, CIMAP1B, LINC02121, RNU6-176P, ARID3A, LINC01531, ITPK1-AS1, MAPK8, RN7SL334P, TMEM51-AS2, ARID1B, SNORD118, RAB35, MIR6737, RNASEH2A, POLI, IL22RA2, LINC01126, H1-1, PGS1, SAC3D1, RN7SKP240,
ZNF217, CD27, TYMP, BCL9L, UPK2, SLC34A1, PLAGL1, SNORD4A, GALNT7, MIR3140, SPAG7, CTDSP2, IGLV4-69, LAMC1, CHSY1, IGLC3, RNU7-96P, PRDM1, KRTAP5-9, MIR4772, MSC-AS1, MIR4258, TOR4A, MIR4632, PIK3CD-AS2,
CKS1B, RABGAP1L, MRPL39, DAPK1, STARD5, BCL11A, SHC1, MUS81, BIRC2, PDE6H, RYBP, DENND4B, TBC1D10C, SRSF3, MYCBP2, MIR4466, KCNC3, ABHD15-AS1, CCDC69, NCALD, ZBTB7B, FRYL, TMC3-AS1, RSRC2, MIDN,
FIBP, RN7SL809P, UXT-AS1, CD84, MYH9, KNTC1, PPP1R13L, MIR5680, TP53I13, POLR1G, PGAM2, ERN1, NEIL2, PSME1, RNU6-403P, TMEM268, IRF2BPL, RN7SL198P, RNU6-189P, PLGRKT, LINC02298, RNU6-430P, LINC02288, JADE1, ABHD15,
NRL, RNU6-859P, TYROBP, LMNB1-DT, LMNB1, UXT, ZNRF2, SRSF10, FBXO31, LINC00996, LINC01841, ARHGEF17, MIR3175, RDH5, RN7SL3, HCST, NELFB, MIR150, AGAP2, GLCCI1, NFKBID, ASTL, CCDC85B, UBASH3A, DCAF11,
PYGO2, VAV1, CCDC124, SNORD42B, SNORA70, EED, ITGB2-AS1, RSPH1, ELOA, NFKBIE, PIM3, RPLP1, LRRC32, SLC37A1, STX5, TICAM1, RNA5SP362, MYL6, RORA-AS2, IFNGR2, LINC01754, FLAD1, WNK1, PRRC2A, MIR6821,
PTMA, STPG3-AS1, MIR6864, RAB11FIP1, SFT2D1, LINGO3, B9D2, RN7SL1, LILRB1, MACC1, MIR1827, MIR6076, MYB, CASP8, RGS14, MYBPC2, NUBP1, MIR4738, BIRC3, STPG3, C1QTNF6, TTC9, CIMIP2A, RNU6-192P, UNK,
LENEP, MIR6865, OVCA2, MIR4312, CLEC2D, ARHGAP31-AS1, LNPEP, PITPNC1, RNU7-14P, IRF2, FBXL18, TRIP10, LINC02324, VPS51, IGLJ3, NEMF, ISCU, CATSPERH, GPR160, RPL23, IFIT3, IFNLR1, RAB12, CLIC4, GM2A,
PRL, RNU7-61P, MIR6132, FYN, ITGA7, BLOC1S1, LINC00870, PBXIP1, ARHGDIA, LYST, SPESP1, LINC00243, RARA-AS1, GPR108, CDS2, RPL23A, DARS1, DMTF1, RN7SL820P, PCNA, RN7SL236P, EMC9, PRAG1, IFFO2, RNA5SP301,
CHD2, SNORA21, MLLT3, SART3, UPF3A, DLGAP1-AS2, TRAF4, B3GNT2, FCMR, SENCR, PTAFR, MIR3128, ADO, PXK, PPTC7, SWAP70, BACC1, CD63, TUBB4B, MIR5192, TRIM41, PLCL2-AS1, LASP1, MIR195, RNU6-958P,
MIR4774, SRC, RPL10, MIR497, MIR4638, MIR4754, SNORD88B, RNU5F-1, FAM53B, H3-3B, ZCCHC8, SCO2, P3H2-AS1, MDFIC, PLEKHA2, CREB3L4, RPS5, SNORD88A, INAFM1, ITPRIPL2, RREB1, MMD, CYTH4, MARCKSL1, ITPKB,
MIR6791, FKBP5, AKAP17A, ISG20, ADD1, ATP6V1G1, EEF1A1, CNGA1, DARS1-AS1, MIR6075, CLNK, SNORA21B, HSPA8, LINC01655, SGCA, SNORD69, SMARCB1, MIR497HG, ENTHD1, CRYGS, EHBP1L1, NFATC1, TMEM109, ITPRIPL1, MIR6838,
CCL20, SNORD19B, HTT-AS, MIR4285, LMAN2, SNORD88C, RAB34, MREG, NRCAM, OCIAD1, IFITM3, HTT, PPP1R9B, MIR324, MIR4316, GPR68, SNORD19, EMD, NR1H2, DOK3, SLC39A1, NDUFV2, RNASEK-C17orf49, GIMAP8, GPR42,
MIR3922, TCP10L2, B4GALT6, RN7SL698P, TRAF3IP3, MIR4666A, ST3GAL2, PCNX1, PARP14, CD226, SNORD14C, TMEM154, MDC1-AS1, RNU6-194P, RN7SKP288, RN7SL688P, MIR1293, MIR1244-1, RNASEK, RN7SL215P, NR4A3, PLCD3, ALOX12-AS1, ZNF594, NACC1,
SNORD14D, SLC6A6, DNAJB6, ST3GAL5, MAP7D1, MTHFD2, DCAKD, MIR7703, TRIM14, ZNF592, TNFRSF10A, LHFPL2, SNORD117, GCH1, SH2B2, PBRM1, ZFHX4-AS1, AUP1, USP7, RN7SL45P, C1orf162, MIR4767
